# anterograde synaptic vesicle transport

Organism: Danio rerio
Source: Gene Ontology annotations
Aspect: biological process
Evidence codes: IBA biological aspect of ancestor; ISS sequence or structural similarity

The directed movement of synaptic vesicle along axonal microtubules from the cell body to the presynapse.

Genes annotated directly (3):
- dtnbp1a (dystrobrevin binding protein 1a): involved in, ISS; IBA
- trim46a (tripartite motif containing 46a): involved in, IBA
- trim46b (tripartite motif containing 46b): involved in, IBA

Identifier: GO:0048490
Synonyms: anterograde axonal transport of synaptic vesicle
Parent terms: is a anterograde axonal transport; is a synaptic vesicle transport along microtubule
